MTA1 (metastasis associated 1)
Homo sapiens, TransmiR v3, ChIP-seq

Level 1: binding at a predicted promoter (117):
hsa-mir-4784, hsa-mir-4520-2, hsa-mir-4728, hsa-mir-618, hsa-mir-3134, hsa-mir-651, hsa-mir-326, hsa-mir-6772, hsa-mir-1343, hsa-mir-3913-1, hsa-mir-1289-1, hsa-mir-630, hsa-mir-671, hsa-mir-1302-9, hsa-mir-563, hsa-mir-4441, hsa-mir-4440, hsa-mir-574, hsa-mir-4633, hsa-mir-550a-1, hsa-mir-12119, hsa-mir-3648-1, hsa-mir-1538, hsa-mir-657, hsa-mir-3180-4,
hsa-mir-1184-1, hsa-mir-5696, hsa-mir-548v, hsa-mir-219a-1, hsa-mir-659, hsa-mir-23b, hsa-mir-10396a, hsa-mir-922, hsa-mir-6775, hsa-mir-885, hsa-mir-1914, hsa-mir-6083, hsa-mir-103a-2, hsa-mir-6724-3, hsa-mir-4515, hsa-mir-617, hsa-mir-4785, hsa-mir-3913-2, hsa-mir-4729, hsa-mir-2467, hsa-mir-4477a, hsa-mir-551b, hsa-mir-6835, hsa-mir-99b, hsa-mir-5002,
hsa-mir-125a, hsa-mir-4734, hsa-mir-3193, hsa-mir-8089, hsa-mir-5087, hsa-mir-12136, hsa-mir-6132, hsa-mir-4639, hsa-mir-548b, hsa-mir-338, hsa-mir-10399, hsa-mir-6089-1, hsa-mir-9898, hsa-mir-10401, hsa-mir-3680-2, hsa-mir-3064, hsa-mir-7-3, hsa-mir-101-2, hsa-mir-4437, hsa-mir-27b, hsa-mir-6859-2, hsa-mir-12122, hsa-mir-4716, hsa-mir-4726, hsa-mir-5690,
hsa-mir-340, hsa-mir-5004, hsa-mir-7706, hsa-mir-10397, hsa-let-7e, hsa-mir-1302-10, hsa-mir-6505, hsa-mir-5047, hsa-mir-339, hsa-mir-3648-2, hsa-mir-1250, hsa-mir-3132, hsa-mir-6081, hsa-mir-3614, hsa-mir-3126, hsa-mir-6753, hsa-mir-3921, hsa-mir-6724-1, hsa-mir-10393, hsa-mir-564, hsa-mir-3194, hsa-mir-648, hsa-mir-1301, hsa-mir-626, hsa-mir-4793,
hsa-mir-6728, hsa-mir-1302-3, hsa-mir-548o, hsa-mir-11401, hsa-mir-647, hsa-mir-580, hsa-mir-24-1, hsa-mir-8078, hsa-mir-6080, hsa-mir-4999, hsa-mir-5093, hsa-mir-582, hsa-mir-12130, hsa-mir-6806, hsa-mir-624, hsa-mir-4804, hsa-mir-1199

Level 2: binding at a promoter supported by high-throughput data (146):
- hsa-mir-1226
- hsa-mir-1236
- hsa-mir-1254-1
- hsa-mir-1266
- hsa-mir-1278
- hsa-mir-128-1
- hsa-mir-1292
- hsa-mir-1293
- hsa-mir-1296
- hsa-mir-1303
- hsa-mir-1322
- hsa-mir-146a
- hsa-mir-1537
- hsa-mir-1539
- hsa-mir-1825
- hsa-mir-208b
- hsa-mir-21
- hsa-mir-2277
- hsa-mir-2278
- hsa-mir-2909
- hsa-mir-30b
- hsa-mir-30c-1
- hsa-mir-30d
- hsa-mir-30e
- hsa-mir-3115
- hsa-mir-3121
- hsa-mir-3128
- hsa-mir-3140
- hsa-mir-3142
- hsa-mir-3146
- hsa-mir-3150a
- hsa-mir-3157
- hsa-mir-3162
- hsa-mir-3192
- hsa-mir-33a
- hsa-mir-3646
- hsa-mir-3651
- hsa-mir-3653
- hsa-mir-3654
- hsa-mir-3662
- hsa-mir-3677
- hsa-mir-3680-1
- hsa-mir-3936
- hsa-mir-3939
- hsa-mir-3942
- hsa-mir-4263
- hsa-mir-4422
- hsa-mir-4434
- hsa-mir-4438
- hsa-mir-4444-1
- hsa-mir-4448
- hsa-mir-4453
- hsa-mir-4470
- hsa-mir-4485
- hsa-mir-4498
- hsa-mir-4503
- hsa-mir-4506
- hsa-mir-4512
- hsa-mir-4642
- hsa-mir-4644
- hsa-mir-4657
- hsa-mir-4707
- hsa-mir-4720
- hsa-mir-4721
- hsa-mir-4722
- hsa-mir-4723
- hsa-mir-4727
- hsa-mir-4730
- hsa-mir-4738
- hsa-mir-4756
- hsa-mir-4771-2
- hsa-mir-4774
- hsa-mir-4777
- hsa-mir-4779
- hsa-mir-4782
- hsa-mir-4786
- hsa-mir-491
- hsa-mir-499a
- hsa-mir-5000
- hsa-mir-5001
- hsa-mir-5006
- hsa-mir-5009
- hsa-mir-5089
- hsa-mir-5091
- hsa-mir-5094
- hsa-mir-544b
- hsa-mir-548f-3
- hsa-mir-558
- hsa-mir-5588
- hsa-mir-559
- hsa-mir-562
- hsa-mir-576
- hsa-mir-578
- hsa-mir-586
- hsa-mir-588
- hsa-mir-589
- hsa-mir-591
- hsa-mir-597
- hsa-mir-600
- hsa-mir-603
- hsa-mir-6070
- hsa-mir-6125
- hsa-mir-640
- hsa-mir-6511b-2
- hsa-mir-6512
- hsa-mir-6514
- hsa-mir-6515
- hsa-mir-6516
- hsa-mir-658
- hsa-mir-664a
- hsa-mir-6717
- hsa-mir-6780a
- hsa-mir-6797
- hsa-mir-6812
- hsa-mir-6816
- hsa-mir-6817
- hsa-mir-6831
- hsa-mir-6832
- hsa-mir-6836
- hsa-mir-6850
- hsa-mir-6855
- hsa-mir-6859-3
- hsa-mir-6862-1
- hsa-mir-6862-2
- hsa-mir-6864
- hsa-mir-6865
- hsa-mir-6866
- hsa-mir-6884
- hsa-mir-7109
- hsa-mir-7161
- hsa-mir-761
- hsa-mir-762
- hsa-mir-765
- hsa-mir-7704
- hsa-mir-7851
- hsa-mir-7974
- hsa-mir-8086
- hsa-mir-877
- hsa-mir-933
- hsa-mir-940
- hsa-mir-941-1
- hsa-mir-941-2
- hsa-mir-941-3
- hsa-mir-941-4
- hsa-mir-941-5
- hsa-mir-943
